Organism: Xenopus tropicalis
Source: Gene Ontology annotations
Aspect: biological process
Evidence codes: IBA biological aspect of ancestor

Genes annotated directly (2):
- aass (aminoadipate-semialdehyde synthase): involved in, IBA
- pipox (pipecolic acid oxidase): involved in, IBA

GO term: L-lysine catabolic process
The chemical reactions and pathways resulting in the breakdown of L-lysine.
Identifier: GO:0019477
Synonyms: L-lysine breakdown; L-lysine catabolism; L-lysine degradation
Parent terms: is a amino acid catabolic process; is a proteinogenic amino acid catabolic process
